Organism: Homo sapiens
Source: DisGeNET, all sources
Class: Congenital Abnormality

Score 0.1 to 0.3 (18):
DLX5 DLX6 RBPJ NOTCH1 REV3L TBX3 WNT10B SEM1 IKBKG TP63 BTRC PLXND1 DLL4 ARHGAP31 DOCK6 EPS15L1 LMBR1 EOGT

Disease: Congenital absence of hand
UMLS: C0265594
